LE 300
Homo sapiens, Probes & Drugs

Targets (24):
- HTR2A (5-hydroxytryptamine receptor 2A): biochemical pActivity 7.7
- KDM4E (lysine demethylase 4E): biochemical pActivity 4.7
- DRD1 (dopamine receptor D1): biochemical pActivity 8.72; cellular pActivity 7.97
- HTR2C (5-hydroxytryptamine receptor 2C): biochemical pActivity 7.7
- HTR2B (5-hydroxytryptamine receptor 2B): biochemical pActivity 7.7
- DRD4 (dopamine receptor D4): biochemical pActivity 6.96; cellular pActivity 6.97
- DRD2 (dopamine receptor D2): biochemical pActivity 7.35; cellular pActivity 7.54
- CYP2C9 (cytochrome P450 family 2 subfamily C member 9): biochemical pActivity 5.0
- DRD5 (dopamine receptor D5): biochemical pActivity 8.12; cellular pActivity 8.01
- CYP3A4 (cytochrome P450 family 3 subfamily A member 4): biochemical pActivity 5.0
- ADRA1D (adrenoceptor alpha 1D): biochemical pActivity 7.96
- DRD3 (dopamine receptor D3): biochemical pActivity 7.59; cellular pActivity 7.49
- CYP2C19 (cytochrome P450 family 2 subfamily C member 19): biochemical pActivity 5.4
- BLM (BLM RecQ like helicase): biochemical pActivity 4.35
- CYP2D6 (cytochrome P450 family 2 subfamily D member 6 (gene/pseudogene)): biochemical pActivity 6.3
- CHRM1 (cholinergic receptor muscarinic 1): biochemical pActivity 4.78
- GMNN (geminin DNA replication inhibitor): biochemical pActivity 4.5
- MTOR (mechanistic target of rapamycin kinase): cellular pActivity 4.58
- PMP22 (peripheral myelin protein 22): biochemical pActivity 4.07
- ADRA1B (adrenoceptor alpha 1B): biochemical pActivity 7.96
- KMT2A (lysine methyltransferase 2A): biochemical pActivity 4.4
- MEN1 (menin 1): biochemical pActivity 4.4
- CYP1A2 (cytochrome P450 family 1 subfamily A member 2): biochemical pActivity 4.5
- ADRA1A (adrenoceptor alpha 1A): biochemical pActivity 7.96
